# G-402

Organism: Homo sapiens
Source: Harmonizome dataset COSMIC Cell Line Gene CNV Profiles
Set type: cell line
Association: gene-cell line associations by copy number variation of gene across cell lines
Measurement: copy number variation by microarray

A human cell line derived from some renal leiomyeloblastoma (Experimental Factor Ontology, EFO_0002180)

High copy number (3):
- HLA-DRB1 (major histocompatibility complex, class II, DR beta 1)
- HLA-DRB6 (major histocompatibility complex, class II, DR beta 6 (pseudogene))
- HLA-DRB5 (major histocompatibility complex, class II, DR beta 5)

Low copy number (6):
SMARCB1, GSTTP2, LOC391322, GSTT1, CFHR3, CFHR1
